Organism: Homo sapiens
Source: ChEA3 tissue library, hematopoietic
Content: genes co-expressed with the factor in samples of this tissue

Co-expressed genes (300):
TPRX1P1, CLCP1, AC090955.5, CHEK2P4, RP11-1324A7.2, NUP210P2, OR5G3, CEACAM7, RP11-811O14.1, B3GNT2P1, TRBJ1-2, AC112220.2, KRT18P35, KPLCE, UBE2FP3, RP1-137F1.3, IGHVIII-47-1, PGAM1P11, DDX4, USH2A, KCTD9P5, BUB1P1, AC073987.2, RNF19BPX, CTD-2538G9.3,
RP11-672A2.7, KB-1433G4.1, IGLVV-66, AC108059.1, DEFB115, RP11-536C10.26, RPL10P5, RPS12P15, SLC6A2, IGLVI-38, MED29, ENTHD1, OR7E108P, MUC17, RP11-359B20.5, CHEK2P5, RP11-1G11.2, LL0XNC01-37G1.2, PACS2, RP11-751K21.1, ENO1P2, FGF3, IFNWP5, RP11-363G10.3, GOLGA6B,
RP1-34B20.19, LRRC37A6P, DEFB133, SMIM12P1, CCDC178, RP11-186O14.7, AP000647.3, RP11-301G23.1, RP11-328L11.1, AIFM1P1, PRAMEF33, HIGD1AP11, AC008171.1, AC144838.2, RP11-642E20.2, NOS2P2, TRBJ1-3, VWA8P1, OR5AO1P, SNRPGP12, RP11-415H23.4, RP11-571I18.2, MMP11, RP11-48L13.1, SETP16,
SLURP1, SPTAN1, GPN2, SMIM23, VN2R10P, ZNF124, RP11-136B18.1, RP11-1348G14.7, FRG2IP, CYCSP26, HMGN1P36, PPIE, RAPGEF2, PSMC6, AICDA, SIGLEC21P, CLUHP3, LYG1, FAM197Y4, KIF13B, VN1R65P, TRBJ1-1, ZNF587P1, RPL10AP1, GPRIN2,
DDX3P1, MX2, RP11-526I8.2, DUXAP2, OR10J8P, MDP1, OSTCP5, PILRB, OR5G5P, ZNF318, ZC3H8, RPS4XP8, TAS2R4, KIF13A, DNAH14, TIMM44, LRRFIP1, WRNIP1, ZFYVE9, DEFB121, RP11-124L9.2, MTRF1LP2, UBE2J2, RNF7P1, KB-1592A4.16,
RP11-959I15.1, RP11-216M21.9, RPS26P5, IMPG2, ADAT2, ACMSD, EIF2S2, SERPINI2, CICP17, C6orf118, SAAL1, RP11-758G22.1, GLUD1P4, GOLGA6A, SNAI1P1, RP11-673D15.7, CTD-2200P10.1, RP1-298M8.1, RP11-424E7.5, PSPC1, ROBO2, FAM25EP, TRAJ23, CDH12P2, CCDC170,
C16orf90, BSNDP2, KCNJ15, OR51M1, MANBA, OR56A7P, AKAP6, PSG6, RPS6KC1, MROH3P, KIZ, AC005300.5, VPS13D, RP11-662I13.1, RP11-707G14.8, HEXIM1, MYADML2, ZNF717, ACO2, ESRP1, ENPP7P14, TRAPPC2L, SUN5, MED7, OSBPL10,
PKD1L1, POLR3E, RP11-814E24.3, CCT4P2, ZNF861P, MTND4P33, RP11-510M2.4, RBMX2P1, PRMT7, Z98941.1, POGZ, RP1-48J14.1, NDUFB10P1, RP3-403A15.5, HOMER2, BICC1, HSFY1, RP11-218E15.1, PIK3CD, FAM177B, HYCC2, AC011155.1, RP5-967N21.2, NRIP1, FAM197Y2,
VTI1BP1, TTLL5, FAM194C, RP11-274B21.4, PSG4, HMGB3P11, PSD4, CTD-2267D19.7, RP11-341B24.3, GPATCH2, AC011043.2, AC011841.1, FAM25G, ZNF277, INTS6, GOLGA6D, TGM4, RFXANK, KBTBD7, KRT17P4, AC003682.17, ALG1L1P, WASHC2FP, MCM7, NME7,
KIAA0319, OR11H5P, NEIL3, AGO3, TM6SF1, TARS3, CELA2B, RPSAP75, RP11-265D19.7, JAKMIP1, ERICH6, NOPCHAP1, IRF9, C2orf69P2, RHBDD1, ZNF248, BMPR1B, OR5B2, ATF6, OR2AM1P, RP11-548K12.4, PIWIL2, MARCHF10, RP11-403B2.10, HTR1F,
SMTNL2, NLRC3, ZNF195, SNRNP40, MUC6, NPM1P51, LL22NC03-123E1.5, RP11-134C1.1, SPDYA, STX3, MYBPHL, POGLUT2, SYAP1, FZD7, SNRK, WNT9A, MTRES1, CTB-25J19.1, DIPK1C, TRIM60P9Y, TNR, PEBP1P3, GINM1, APOH, PPIAP24,
RP11-633G11.1, RP11-941H19.2, PABPC1L, RP11-548K12.13, NCOA2, HMGB1P47, TYW1B, HNRNPA1P3, STAG3L5P, CH507-42P11.8, RABGAP1L, RP11-681N23.1, DUSP14, PPP1R17, AIMP2, CP, GAPDHP23, SKIC3, TRIM26, TNS3, BRWD1, NOP56P2, TRANK1, HPF1, TSSK6

Transcription factor: HSFY2 (heat shock transcription factor Y-linked 2)
